# ZNF630 (zinc finger protein 630)

Organism: Homo sapiens
Source: ChEA3 tissue library, cervix
Content: genes co-expressed with the factor in samples of this tissue

Co-expressed genes (300):
RP11-266I3.1, RP11-360D2.2, RPS15AP5, TMSB4Y, HLA-DOA, RP11-248J23.5, RP11-561B11.1, ATP10A, ZFP3, RP11-448G4.2, CALHM6, RPL3P7, GPR12, RP11-346C16.4, ASGR2, CEACAM3, RPL21P116, GBP5, RP11-488C13.1, CXCL10, RP1-309K20.6, GBP1, RP1-181J22.1, CD300LF, IDO1,
RP11-356O24.1, P2RY14, KLRF1, SPESP1, RPS27AP3, ANKRD7, APOBEC3A, CD80, RPL23AP59, EPSTI1, NCF1B, VAMP5, SLC24A2, RP11-271C24.3, MUC15, RP11-1396O13.2, RP4-756H11.5, CXCL9, PPIAL4E, KLK11, N4BP2L1, TXNP4, VRTN, HLA-DRA, ASCL2,
IL2RA, TIMM8AP1, WFDC8, RP11-159H3.1, RPL6P30, DEFB1, ANGPT4, CCL8, CD38, GAPDHP14, ADA2, RPSAP21, PRSS55, HPGDS, GIMAP6, RPS7P10, RPS4XP9, RP11-365F18.3, CTC-425K20.1, RP11-290O12.1, AC098824.6, GBP4, RP11-64C12.3, CMKLR1, HNRNPA1P3,
CD1E, AC074141.1, LRRC49, UGT2B11, CLIC2, MTCO1P40, HLA-DPB1, TRIM22, RPL6P21, RP1-273G13.1, ANOS2P, RP11-274E7.2, RP11-57K17.1, C4orf33, ANKRD66, MSC, ENPP3, MT1H, RP11-234A1.1, RP11-115L11.1, CA13, ELAVL4, CHN2, MTCO1P4, CTD-2381F24.1,
RP11-802O23.4, CCL13, RP11-541M12.3, ERO1B, RPL23P4, TLR1, RP11-364P2.2, CD209, AC017078.1, RPL23AP25, RP11-182N22.7, DIRAS2, RP11-640N20.8, RP1-281H8.3, RP11-70F11.2, XXBAC-BPG637J10.3, RP11-451M19.2, MTND1P5, ARL6IP1P2, RPL5P33, RP11-452J6.2, RP11-2J18.1, FTLP1, RP11-566F5.1, FABP5P12,
DAO, RP11-344H11.5, STAT4, AC009961.2, RP11-77P16.1, AC133965.1, RPL12P43, LAP3, RFTN1P1, RP4-796I17.5, CTC-329H14.1, HAVCR2, IL15RA, TAL2, RP11-504P24.5, SPATA31A7, RP11-67P15.1, FCGR2B, RPL7P37, IQGAP2, RPL21P134, TMEM150B, RPS27P15, RPL23AP95, VEZF1P1,
CYRIA, AC020983.5, RPL31P49, PTMAP2, SUCNR1, RP11-356M20.2, KCNK17, DSC1, RP11-466F5.4, REC114, CD207, SSX1, BLNK, IRAK4, FUT2BP, RP11-402J6.3, UGT2B15, GIPR, CLEC9A, APOBEC3G, RNASE2, RP1L1, AGMO, MPO, RP1-274L7.4,
USP51, RPL23AP96, NME8, RP11-637O19.3, RPL12P35, CHCHD2P6, CD69, DUSP18, ZDHHC19, RPL12P13, OSCAR, RP11-571F15.2, DNASE1L3, AC073610.5, TNFSF10, RPL9P2, TASL, GBP3, HNRNPA1P13, AL137860.1, ACOD1, EIF4EP1, RP11-8H2.1, STAP1, SLC38A11,
HLA-DRB1, RP13-444K19.1, HNRNPA3P14, RPL5P7, HMSD, HLA-DRB6, RPS3AP43, ZNF277, RP11-423E7.1, HSPD1P6, RP11-178C3.6, CREM, CD86, RP11-1070B7.1, IL22RA2, GTF2H5, CTD-2179L22.1, HMGB3P4, FMO3, PSME2, LAMP3, ANKRD20A1, AP000281.1, ST8SIA5, RP11-290L7.5,
GIMAP2, SDS, ANKRD22, BLZF2P, APOC4, EGR4, GRIK1, AC073900.4, BTLA, ALDH2, GLB1L, CALCRL, SLC4A8, ANKRD44, MTMR8, RP11-624J6.2, GNGT2, RP5-994D16.12, HLA-DMB, LYZ, LILRA1, LRRC37A9P, MRLN, AC017079.4, RPL7P23,
MRC1, RP11-295P9.2, NIM1K, DAPP1, PLAAT4, F13A1, KCNE1, RP3-342P20.2, RCBTB2, RP11-366M4.2, SLC9A4, CTD-2287O16.1, RP11-568J23.1, TYW1B, CLLU1-AS1, BTF3P7, AOAH, ZKSCAN7, ABCG5, FLT3, TOP3BP1, TCHH, CYP17A1, ADPRH, SLC9A9,
RGS1, RPL21P8, DNAJC15, PDE6B, FLG2, WI2-1896O14.1, BORCS7, GBP2, RPS7P3, EIF3EP1, ARHGAP25, SNX16, BTNL9, HMGN1P8, PDE4DIP, C1orf162, IRF8, RPS18P13, MTCO1P11, RP3-486D24.1, APELA, CTB-47B11.1, HMGCL, RPL21P11, XAGE5
